microRNA set: renal tubule development (GO:0061326)
Species: Mus musculus
Database: miEAA, GO Annotations indirect mature

microRNAs (22):
mmu-miR-146a-5p, mmu-miR-34b-5p, mmu-miR-467g, mmu-miR-3102-3p, mmu-miR-351-5p, mmu-miR-1195, mmu-miR-125b-5p, mmu-miR-466e-3p, mmu-miR-669f-3p, mmu-miR-125a-5p, mmu-let-7b-5p, mmu-miR-23a-3p, mmu-miR-669m-3p, mmu-miR-466n-3p, mmu-miR-875-5p, mmu-miR-19b-3p, mmu-miR-466d-3p, mmu-miR-3089-5p, mmu-miR-3082-3p, mmu-miR-709, mmu-miR-466a-3p, mmu-miR-297b-3p
